microRNA set: NONMMUG020039
Species: Mus musculus
Database: miEAA, NPInter mature

microRNAs (12):
mmu-miR-340-5p, mmu-miR-31-5p, mmu-miR-199a-5p, mmu-miR-144-3p, mmu-miR-154-5p, mmu-miR-199b-5p, mmu-miR-22-3p, mmu-miR-338-3p, mmu-miR-6540-5p, mmu-miR-202-5p, mmu-miR-330-5p, mmu-miR-6367
